# Mucopolysaccharidosis, MPS-IV-A

Organism: Homo sapiens
Source: Enrichr library DisGeNET
Set type: genes associated with a disease
Resource: https://www.disgenet.org

Genes (9):
- APRT (adenine phosphoribosyltransferase)
- ARSB (arylsulfatase B)
- GALNS (galactosamine (N-acetyl)-6-sulfatase)
- GLB1 (galactosidase beta 1)
- ST3GAL1 (ST3 beta-galactoside alpha-2,3-sialyltransferase 1)
- ST3GAL2 (ST3 beta-galactoside alpha-2,3-sialyltransferase 2)
- ST3GAL4 (ST3 beta-galactoside alpha-2,3-sialyltransferase 4)
- SUMF1 (sulfatase modifying factor 1)
- TRAPPC2L (trafficking protein particle complex subunit 2L)
